Set: intracellular cgmp activated cation channel activity
Species: Homo sapiens
Database: Harmonizome dataset GO Molecular Function Annotations
Description: Catalysis of the transmembrane transfer of a cation by a channel that opens when intracellular cGMP has been bound by the channel complex or one of its constituent parts. (Gene Ontology, GO_0005223)
Link: http://amigo.geneontology.org/amigo/term/GO:0005223
Set type: molecular function
Association: gene-molecular function associations from curated gene annotations
Measurement: association by literature curation

Genes (7):
- AQP1 (aquaporin 1 (Colton blood group))
- CNGA1 (cyclic nucleotide gated channel subunit alpha 1)
- CNGA2 (cyclic nucleotide gated channel subunit alpha 2)
- CNGA3 (cyclic nucleotide gated channel subunit alpha 3)
- CNGA4 (cyclic nucleotide gated channel subunit alpha 4)
- CNGB1 (cyclic nucleotide gated channel subunit beta 1)
- CNGB3 (cyclic nucleotide gated channel subunit beta 3)
